B cell apoptotic process (GO:0001783)
Homo sapiens, miEAA, GO Annotations indirect mature

microRNAs (61):
- hsa-miR-4531
- hsa-miR-5579-5p
- hsa-miR-217-5p
- hsa-miR-4635
- hsa-miR-5703
- hsa-miR-124-3p
- hsa-miR-519b-3p
- hsa-miR-20a-3p
- hsa-miR-130b-3p
- hsa-miR-3529-3p
- hsa-miR-8485
- hsa-miR-181a-5p
- hsa-miR-329-3p
- hsa-miR-214-3p
- hsa-miR-513c-3p
- hsa-miR-3191-5p
- hsa-miR-1-3p
- hsa-miR-519d-3p
- hsa-miR-548c-3p
- hsa-miR-298
- hsa-miR-4434
- hsa-miR-584-5p
- hsa-miR-93-5p
- hsa-miR-4698
- hsa-miR-106a-5p
- hsa-miR-98-5p
- hsa-miR-504-5p
- hsa-miR-7-5p
- hsa-miR-4516
- hsa-miR-4694-3p
- hsa-miR-4729
- hsa-miR-20b-5p
- hsa-miR-8076
- hsa-miR-1468-3p
- hsa-miR-6807-3p
- hsa-miR-526b-3p
- hsa-miR-519a-3p
- hsa-miR-605-3p
- hsa-miR-106b-5p
- hsa-miR-3606-3p
- hsa-miR-148a-3p
- hsa-miR-30a-5p
- hsa-miR-5583-3p
- hsa-miR-17-5p
- hsa-miR-766-3p
- hsa-miR-513a-3p
- hsa-miR-15b-5p
- hsa-miR-128-3p
- hsa-miR-122-5p
- hsa-miR-193b-3p
- hsa-miR-519c-3p
- hsa-miR-20a-5p
- hsa-miR-4796-3p
- hsa-miR-548ah-5p
- hsa-miR-148b-3p
- hsa-miR-34a-5p
- hsa-miR-3609
- hsa-miR-3688-3p
- hsa-miR-3065-5p
- hsa-miR-365a-3p
- hsa-miR-362-3p
